GO term: 3-dehydrosphinganine reductase activity
Species: Bos taurus
Database: Gene Ontology annotations
Description: Catalysis of the reaction: NADP+ + sphinganine = 3-dehydrosphinganine + H+ + NADPH.
Identifier: GO:0047560
Parent terms: is a oxidoreductase activity, acting on the CH-OH group of donors, NAD or NADP as acceptor
Aspect: molecular function
Evidence codes: IBA biological aspect of ancestor; IDA direct assay; IEA electronic annotation; ISS sequence or structural similarity

Genes annotated directly (1):
- KDSR (3-ketodihydrosphingosine reductase): enables, IDA PMID:17420465; IEA; ISS; IBA
